Organism: Homo sapiens
Source: miEAA, miRPathDB WikiPathways mature

microRNAs (111):
hsa-miR-100-5p, hsa-miR-101-3p, hsa-miR-103a-3p, hsa-miR-106a-5p, hsa-miR-1178-5p, hsa-miR-1183, hsa-miR-125a-5p, hsa-miR-125b-5p, hsa-miR-126-3p, hsa-miR-1268a, hsa-miR-1268b, hsa-miR-128-3p, hsa-miR-135a-3p, hsa-miR-135a-5p, hsa-miR-138-5p, hsa-miR-139-5p, hsa-miR-141-3p, hsa-miR-143-3p, hsa-miR-145-5p, hsa-miR-148a-5p, hsa-miR-155-5p, hsa-miR-15b-5p, hsa-miR-16-5p, hsa-miR-17-5p, hsa-miR-181a-5p,
hsa-miR-181b-5p, hsa-miR-182-5p, hsa-miR-184, hsa-miR-185-5p, hsa-miR-195-5p, hsa-miR-196b-5p, hsa-miR-199a-3p, hsa-miR-19a-3p, hsa-miR-200a-3p, hsa-miR-200b-3p, hsa-miR-200c-3p, hsa-miR-203a-3p, hsa-miR-205-5p, hsa-miR-206, hsa-miR-20a-5p, hsa-miR-21-5p, hsa-miR-212-3p, hsa-miR-219b-5p, hsa-miR-223-3p, hsa-miR-23b-3p, hsa-miR-27a-5p, hsa-miR-28-5p, hsa-miR-29a-3p, hsa-miR-29b-3p, hsa-miR-302a-5p,
hsa-miR-30a-5p, hsa-miR-30c-5p, hsa-miR-3134, hsa-miR-3191-5p, hsa-miR-323a-3p, hsa-miR-33b-5p, hsa-miR-34a-5p, hsa-miR-34b-3p, hsa-miR-34b-5p, hsa-miR-34c-5p, hsa-miR-371b-3p, hsa-miR-376a-3p, hsa-miR-378a-3p, hsa-miR-378b, hsa-miR-378c, hsa-miR-378d, hsa-miR-378e, hsa-miR-378f, hsa-miR-378h, hsa-miR-378i, hsa-miR-410-5p, hsa-miR-422a, hsa-miR-424-5p, hsa-miR-4261, hsa-miR-4270,
hsa-miR-429, hsa-miR-4441, hsa-miR-448, hsa-miR-449a, hsa-miR-450b-3p, hsa-miR-451a, hsa-miR-455-5p, hsa-miR-4638-3p, hsa-miR-4643, hsa-miR-486-5p, hsa-miR-487a-3p, hsa-miR-490-5p, hsa-miR-494-3p, hsa-miR-497-5p, hsa-miR-5191, hsa-miR-550a-3p, hsa-miR-5581-3p, hsa-miR-5591-3p, hsa-miR-585-3p, hsa-miR-618, hsa-miR-625-3p, hsa-miR-638, hsa-miR-668-3p, hsa-miR-6754-5p, hsa-miR-6762-3p,
hsa-miR-6764-3p, hsa-miR-6786-3p, hsa-miR-6789-5p, hsa-miR-6824-3p, hsa-miR-6834-5p, hsa-miR-6883-3p, hsa-miR-7-5p, hsa-miR-708-5p, hsa-miR-889-5p, hsa-miR-9-3p, hsa-miR-99a-5p

microRNA set: Human Thyroid Stimulating Hormone (TSH) signaling pathway
